Blood expression cluster 39: T-cells - T-cell receptor
Homo sapiens, Human Protein Atlas

Genes (56):
- AQP3 (aquaporin 3 (Gill blood group))
- PRORP (protein only RNase P catalytic subunit)
- SIRPG (signal regulatory protein gamma)
- PRKAR1B (protein kinase cAMP-dependent type I regulatory subunit beta)
- ASF1A (anti-silencing function 1A histone chaperone)
- TRAV30 (T cell receptor alpha variable 30)
- TRBV14 (T cell receptor beta variable 14)
- APBB1 (amyloid beta precursor protein binding family B member 1)
- SLC35G1 (solute carrier family 35 member G1)
- ZFYVE28 (zinc finger FYVE-type containing 28)
- LEF1 (lymphoid enhancer binding factor 1)
- UBASH3A (ubiquitin associated and SH3 domain containing A)
- PDE9A (phosphodiesterase 9A)
- B3GNT3 (UDP-GlcNAc:betaGal beta-1,3-N-acetylglucosaminyltransferase 3)
- TRAJ30 (T cell receptor alpha joining 30)
- GTPBP10 (GTP binding protein 10)
- TRAJ49 (T cell receptor alpha joining 49)
- ITK (IL2 inducible T cell kinase)
- TRIM41 (tripartite motif containing 41)
- PCED1B (PC-esterase domain containing 1B)
- KLHDC7B (kelch domain containing 7B)
- EEIG1 (estrogen-induced osteoclastogenesis regulator 1)
- ACADSB (acyl-CoA dehydrogenase short/branched chain)
- TRAV18 (T cell receptor alpha variable 18)
- TRAJ58 (T cell receptor alpha joining 58 (non-functional))
- KLHL34 (kelch like family member 34)
- TRAJ35 (T cell receptor alpha joining 35 (non-functional))
- LRATD2 (LRAT domain containing 2)
- AKR1B1 (aldo-keto reductase family 1 member B)
- NEFL (neurofilament light chain)
- ASTN2 (astrotactin 2)
- TRAV24 (T cell receptor alpha variable 24)
- MAD2L1 (mitotic arrest deficient 2 like 1)
- PRY2 (PTPN13 like Y-linked 2)
- ENSG00000272104
- SS18L2 (SS18 like 2)
- ENSG00000289490
- TRIM32 (tripartite motif containing 32)
- CUTA (cutA divalent cation tolerance homolog)
- TRAV14DV4 (T cell receptor alpha variable 14/delta variable 4)
- TRBJ2-4 (T cell receptor beta joining 2-4)
- TRAV13-2 (T cell receptor alpha variable 13-2)
- TLE5 (TLE family member 5, transcriptional modulator)
- LDHB (lactate dehydrogenase B)
- ABCD2 (ATP binding cassette subfamily D member 2)
- FBXO3 (F-box protein 3)
- LPAR2 (lysophosphatidic acid receptor 2)
- ZNF30 (zinc finger protein 30)
- TRBJ2-6 (T cell receptor beta joining 2-6)
- TRBV6-3 (T cell receptor beta variable 6-3)
- GLB1L3 (galactosidase beta 1 like 3)
- THEM4 (thioesterase superfamily member 4)
- TRBV12-4 (T cell receptor beta variable 12-4)
- PIK3IP1 (phosphoinositide-3-kinase interacting protein 1)
- TRAJ6 (T cell receptor alpha joining 6)
- WNT7A (Wnt family member 7A)
